TG(20:2n6/20:4(5Z,8Z,11Z,14Z)/22:6(4Z,7Z,10Z,13Z,16Z,19Z))
Homo sapiens, Harmonizome dataset HMDB Metabolites of Enzymes

Link: http://www.hmdb.ca/metabolites/HMDB53522
Set type: metabolite
Association: protein-metabolite associations by manual literature curation
Measurement: association by literature curation

Genes (34):
PNLIPRP2, APOA4, APOB, LPL, CD36, LIPE, MOGAT2, PNPLA4, PNLIP, PNPLA3, CPT1A, MOGAT3, LIPC, DGAT1, DGAT2, CETP, PNLIPRP1, APOA5, LIPA, CEL, CES1, CPT1B, MOGAT1, CPT2, APOA1,
MGLL, LIPF, PLB1, APOE, P4HB, MTTP, APOC3, LIPG, SLC27A1
